Set: Cancer Stem-Like cell:Brain
Species: Homo sapiens
Database: Enrichr library CellMarker Augmented 2021
Set type: marker genes of a cell type
Resource: http://biocc.hrbmu.edu.cn/CellMarker/

Genes (100):
ACE, ACVRL1, ADCY4, ADGRF5, ADGRL4, APLNR, ARHGEF15, BCL6B, C1QA, C1QB, C1QC, C2CD4B, CALCRL, CCL14, CCL21, CCRL2, CD163, CD209, CD34, CD93, CDH5, CLEC10A, CLEC14A, CLEC1A, CMKLR1,
CPA3, CSF1R, CSF2RB, DAB2, DYSF, ECSCR, EMCN, ENG, ERG, ESAM, ETS2, FCGRT, FES, FGD5, FGL2, FLT1, FOLR2, FPR3, FUT4, GGT5, GIMAP4, GIMAP6, GIMAP8, GJA4, GPR4,
HNMT, HTRA3, IRAK3, KCNE3, KDR, KL, LGALS9, LILRB5, LMO2, LRRC32, LYVE1, LYZ, MMRN1, MMRN2, MRC1, MS4A4A, MS4A6A, MYCT1, NOTCH4, PCDH12, PECAM1, PIWIL4, PLVAP, PLXND1, PTPRB,
RAMP3, RNASE1, RNASE6, ROBO4, SCARF1, SELE, SELP, SHE, SIGLEC1, SLCO2B1, SOX17, STAB1, STARD8, TDRD10, TEK, TFEC, THBD, TIE1, TLR4, TMEM176A, TMEM176B, TNFRSF1B, VSIG4, VWF, ZNF366
